Organism: Mus musculus
Source: Rat Genome Database disease ontology annotations
Evidence codes: EXP inferred from experiment; IAGP association of genotype and phenotype; IDA direct assay; IEP expression pattern; IMP mutant phenotype; ISO sequence orthology

Genes annotated directly (160):
- Abcc9: ISO from ClinVar PMID:22608503
- Ace: ISO PMID:12131554; ISO from GAD PMID:15118671; ISO from CTD PMID:8349331 | susceptibility, ISO PMID:17625392 | treatment, ISO PMID:10072897; ISO PMID:15503682; ISO PMID:9344638
- Ace2: ISO PMID:18544849
- Acta1: ISO from CTD PMID:10601118
- Adam17: ISO PMID:23850346
- Adgrl4 (adhesion G protein-coupled receptor L4): IMP PMID:22606234
- Adipoq: ISO PMID:22053557
- Adrb1: ISO PMID:17143192; ISO PMID:8181801
- Adrb2: susceptibility, ISO PMID:17178264
- Adrb3: ISO from CTD PMID:17345787
- Ager: ISO PMID:21470837
- Agt: ISO from CTD PMID:10805403
- Agtr1a: susceptibility, ISO PMID:15612584
- Agtr2: ISO from CTD PMID:20467270
- Ahr: ISO from CTD PMID:14644620
- Atp5f1d: treatment, ISO PMID:25738576
- Atp5pf: ISO PMID:25900768
- Bak1: ISO PMID:18993028
- Bdkrb1: ISO PMID:12489796
- Bdkrb2: ISO PMID:12489796
- Bmp10: ISO PMID:17921333
- Brd4: IEP PMID:23939492
- Cacna1g: ISO PMID:14615287
- Cat: ISO PMID:19298531
- Cbl: ISO from ClinVar PMID:17446348
- Ccn2: ISO PMID:19707545
- Ccnd2: ISO PMID:26300251
- Cdkn1b: ISO PMID:9321826
- Ckb: ISO from CTD PMID:11406506
- Ckm: ISO from CTD PMID:11406506
- Cma1: ISO from CTD PMID:14620933; ISO PMID:14620933
- Col1a1: ISO from CTD PMID:11181017
- Col3a1: ISO from CTD PMID:11181017
- Coq7: ISO PMID:17130255
- Crhr2: ISO PMID:11087261
- Crot: ISO PMID:14618266
- Crp: ISO PMID:21076530
- Ctf1: ISO PMID:15716706
- Ctnnb1: ISO from CTD PMID:29394407
- Cyp11b1: ISO PMID:19349910
- Cyp11b2: ISO PMID:9494027
- Dhcr7: ISO from ClinVar PMID:11241839
- Dmd (dystrophin, muscular dystrophy): ISO from ClinVar PMID:25741868
- Dusp1 (dual specificity phosphatase 1): treatment, ISO PMID:19347983
- Dync2i1: ISO from ClinVar PMID:25741868
- Ece1: ISO PMID:14627492
- Edn1 (endothelin 1): ISO PMID:10543394; ISO from CTD PMID:10601118 | treatment, ISO PMID:10601118
- Egfr: ISO PMID:12624003
- Enpp1 (ectonucleotide pyrophosphatase/phosphodiesterase 1): ISO PMID:21602183
- Esr2: IDA PMID:16627800
- Ezh2: ISO PMID:23727574
- Fga: ISO from ClinVar PMID:25741868
- Fgfr2 (fibroblast growth factor receptor 2): IMP PMID:16549517
- Fn1: ISO from CTD PMID:11181017
- Foxo3: ISO PMID:18192848
- Fzd2: ISO PMID:8762054
- Gaa (glucosidase, alpha, acid): ISO from ClinVar PMID:11071489; ISO from CTD PMID:11328962
- Gata5: ISO from ClinVar PMID:25741868
- Gdf15: ISO from CTD PMID:19505289
- Grk2: IMP PMID:9618528; ISO PMID:15097244 | severity, IMP PMID:28759639 | treatment, ISO PMID:26224342
- Gsk3a: IEP PMID:17855351
- Hbegf: ISO from CTD PMID:9709397
- Hcn2: ISO PMID:19471099
- Hcn4: ISO PMID:19471099
- Hrh2: ISO from CTD PMID:30310171
- Hsd11b1: susceptibility, ISO PMID:21402901
- Jup: ISO from ClinVar PMID:23861362
- Kcnj11: IMP PMID:18802029
- Kcnk2 (potassium channel, subfamily K, member 2): ISO PMID:23232841
- Kcnq2: ISO from ClinVar PMID:25741868
- Ldlr: ISO from ClinVar PMID:16250003
- Lepr: ISO PMID:18469142
- Lifr: ISO PMID:15786720
- Mapk1: treatment, ISO PMID:19298531
- Mef2c: IMP PMID:20041152
- Mipep: ISO from ClinVar PMID:25741868
- Mir133a-2: EXP from CTD PMID:28751527
- Mir30a: ISO PMID:23326547
- Mir499: ISO PMID:26859150
- Mmp2: ISO PMID:23073243
- Mthfr: susceptibility, ISO PMID:25664255
- Mtor: ISO PMID:15367823; ISO from CTD PMID:19289642
- Mybpc3: ISO from ClinVar PMID:11499719
- Myc: ISO from CTD PMID:21472269
- Myh6: ISO from ClinVar PMID:15735645; ISO PMID:2950137 | treatment, IEP PMID:17592507
- Myh7: ISO from ClinVar PMID:15358028; ISO PMID:2950137
- Mypn: ISO from ClinVar PMID:25741868
- Nebl: ISO from ClinVar PMID:25741868
- Nf1: ISO from ClinVar PMID:10712197
- Nfatc3: IMP PMID:9568714
- Nfatc4: ISO PMID:9568714
- Nos3: ISO PMID:9747440
- Nox4: ISO PMID:23850346
- Nppa: ISO from CTD PMID:10755198; ISO PMID:16272201; ISO PMID:24013683
- Nppb: ISO PMID:16272201; ISO PMID:17118955 | treatment, ISO PMID:24013683
- Npr1: ISO PMID:16272201
- Npy: ISO PMID:20543711
- Nqo1: treatment, ISO PMID:22990325
- Nr3c2: treatment, ISO PMID:22304485
- Nucleolin: ISO PMID:24608397
- Pamr1: ISO from CTD PMID:28751527
- Pbrm1: ISO PMID:23702776
- Pde1a: ISO PMID:12834273
- Pde2a: ISO PMID:12834273
- Pde3a: ISO PMID:12834273
- Plau: IMP PMID:15631996
- Pnpla2: ISO from CTD PMID:35218467
- Ppara: ISO PMID:11864924
- Pparg (peroxisome proliferator activated receptor gamma): ISO PMID:18360056
- Ppargc1a: IEP PMID:18802029
- Ppp3ca: IAGP PMID:15336966; IAGP PMID:9568714; ISO from CTD PMID:18344631
- Ppp3cb: IAGP PMID:9568714; ISO PMID:16688406
- Ppp3r1 (protein phosphatase 3, regulatory subunit B, alpha isoform (calcineurin B, type I)): ISO PMID:16209992; ISO PMID:16688406; ISO from CTD PMID:18344631
- Ppp5c: IMP PMID:20875921
- Prkag2: ISO from ClinVar PMID:25741868
- Prkca: ISO PMID:12619877
- Prkcb: ISO PMID:16900949
- Prkcd: ISO PMID:15532718
- Prkcz: ISO PMID:16900949
- Prkn: IMP PMID:28522833
- Pten: ISO PMID:15929827 | treatment, ISO PMID:22609523
- Ptgs2: ISO PMID:18542928
- Pth: ISO PMID:23168286 | treatment, ISO PMID:22647434
- Ptk2: ISO PMID:12732587
- Ptk2b: ISO PMID:12124218
- Ptn: ISO PMID:21224495
- Ptprf: ISO from CTD PMID:28751527
- Pygm: ISO PMID:14618266
- Rac1: ISO PMID:12642504
- Rapgef3: IEP PMID:24721545
- Rasa1 (RAS p21 protein activator 1): IEP PMID:24157234
- Rela (Rela proto-oncogene, NFKB subunit): ISO PMID:18543397
- Ren1: ISO from CTD PMID:18679781; ISO PMID:22796710
- Ren2: EXP from CTD PMID:9595497
- Rhoa: ISO PMID:17316608
- Rit1: ISO from ClinVar PMID:24033266
- Rock1 (Rho-associated coiled-coil containing protein kinase 1): ISO PMID:17316608
- Rock2: ISO PMID:17316608
- Rps6kb1 (ribosomal protein S6 kinase B1): ISO from CTD PMID:19289642
- Ryr1: susceptibility, ISO PMID:21828061
- Shc1 (src homology 2 domain-containing transforming protein C1): IAGP PMID:15998704
- Sirt1: ISO PMID:18192848; ISO PMID:19142216
- Sirt6: ISO from CTD PMID:35798905
- Slc25a4: ISO PMID:16501242
- Slc9a1: ISO PMID:19179646
- Slc9a3: treatment, ISO PMID:24622516
- Smarca4: ISO PMID:23702776; ISO from ClinVar PMID:25741868
- Smarcd3: ISO PMID:23702776
- Stk11: ISO from CTD PMID:19289642
- Tango2: ISO from ClinVar PMID:25741868
- Tgm2: ISO PMID:12702643
- Thra: ISO PMID:17389455
- Thrb: ISO PMID:17389455
- Tnnc1: ISO from ClinVar PMID:25351510
- Tnni3: ISO from ClinVar PMID:25741868
- Tnnt2: ISO PMID:16651346; ISO from ClinVar PMID:24111713
- Ucn: ISO PMID:11087261
- Vcam1: ISO PMID:12172318
- Xdh: treatment, ISO PMID:21719783
- Xrcc3: susceptibility, ISO PMID:29626209

Genes annotated directly: ISO from ClinVar (5):
- Afg3l2 (AFG3-like AAA ATPase 2)
- Ttn (titin)
- Dsc2 (desmocollin 2)
- Rmnd1 (required for meiotic nuclear division 1 homolog)
- Jph2 (junctophilin 2)

Shown not to apply (1):
- Cyp11b2 : no association, ISO PMID:11275936

Disease: Left Ventricular Hypertrophy
Enlargement of the LEFT VENTRICLE of the heart. This increase in ventricular mass is attributed to sustained abnormal pressure or volume loads and is a contributor to cardiovascular morbidity and mortality.
Identifier: DOID:9004616
Synonyms: Increased Left Ventricular Wall Thickness; Left Ventricular Hypertrophies
Parent terms: is a Cardiomegaly
